GO term: proteasome-mediated ubiquitin-dependent protein catabolic process
Species: Schizosaccharomyces pombe
Database: Gene Ontology annotations
Description: The chemical reactions and pathways resulting in the breakdown of a protein or peptide by hydrolysis of its peptide bonds, initiated by the covalent attachment of ubiquitin, and mediated by the proteasome.
Identifier: GO:0043161
Synonyms: proteasomal pathway; proteasomal ubiquitin-dependent protein breakdown; proteasomal ubiquitin-dependent protein catabolic process; proteasomal ubiquitin-dependent protein catabolism; proteasomal ubiquitin-dependent protein degradation
Parent terms: is a ubiquitin-dependent protein catabolic process; is a proteasomal protein catabolic process
Child terms with annotated genes: anaphase-promoting complex-dependent catabolic process (20); SCF-dependent proteasomal ubiquitin-dependent protein catabolic process (16); ubiquitin-dependent protein catabolic process via the N-end rule pathway (3); cytoplasm protein quality control by the ubiquitin-proteasome system (5); nuclear protein quality control by the ubiquitin-proteasome system (6); stress-induced homeostatically regulated protein degradation pathway (2); ribosome-associated ubiquitin-dependent protein catabolic process (10)
Aspect: biological process
Evidence codes: IBA biological aspect of ancestor; IC inferred by curator; IDA direct assay; IEA electronic annotation; IGI genetic interaction; IMP mutant phenotype; IPI physical interaction; ISO sequence orthology; ISS sequence or structural similarity; NAS non-traceable author statement; TAS traceable author statement

Genes annotated directly (22):
- apc2 (anaphase-promoting complex cullin family subunit Apc2): involved in, IC PMID:12477395
- btb3 (ubiquitin ligase Btb3): involved in, ISS PMID:18429817
- cdt2 (WD repeat protein Cdt2): involved in, IDA (has input epe1) PMID:21215368; IBA
- ddb1 (protein Ddb1): involved in, IDA (has input epe1) PMID:21215368; IGI with spd2 (happens during cellular response to hydroxyurea; has input spd2) PMID:24652833; IBA
- dsc1 (ubiquitin-protein ligase E3): involved in, IMP (has input sre1) PMID:28202541; IBA
- dsk2 (ubiquitin domain-containing protein Dsk2): involved in, TAS PMID:12672455
- fub1 (PI31 proteasome inhibitor domain-containing protein): involved in, IEA; ISS
- glm1 (glomulin): involved in, ISS
- lub1 (WD repeat protein Lub1): involved in, IMP PMID:14993272; IBA
- mts4 (proteasome regulatory particle base subunit RPN1): involved in, IPI with rpn11 PMID:9727008; IBA
- mud1 (UBA domain protein Mud1): involved in, TAS PMID:12672455
- rhp6 (ubiquitin-conjugating enzyme E2 2): involved in, IMP (has input mei2) PMID:11702950; IMP (has input sre1; part of negative regulation of SREBP signaling pathway) PMID:22017871; IMP (has input pap1) PMID:23209828; IBA
- rpn11 (proteasome regulatory particle lid subunit RPN11): involved in, IMP PMID:9727008; IBA
- rpn12 (proteasome regulatory particle lid subunit RPN12): involved in, IGI with rpn11 PMID:9727008; IBA
- SPOM_SPAC2F3.16 (ubiquitin-protein ligase E3): involved in, ISS
- txl1 (thioredoxin-1-like protein Txl1): involved in, IMP PMID:21091378
- ubi4 (ubiquitin): involved in, NAS
- ubp2 (ubiquitin hydrolase Ubp2): involved in, IEA
- ubp6 (ubiquitin hydrolase Ubp6): involved in, IC; IEA
- ubr1 (N-end-recognizing protein, UBR ubiquitin-protein ligase E3 Ubr1): involved in, IMP PMID:11702950; IMP (has input sre1; part of negative regulation of SREBP signaling pathway) PMID:22017871; IMP (has input pap1) PMID:23209828
- ubx2 (UBX domain protein Ubx2): involved in, IGI with rpn10 PMID:15120077; IBA
- ubx3 (UBX domain-containing protein Ubx3): involved in, IGI with rpn10 PMID:15120077; IBA; IEA

Genes annotated directly: involved in, IBA (37):
- pre6 (proteasome core particle subunit alpha 4)
- san1 (RING finger protein)
- rpt1 (proteasome regulatory subunit Rpt1)
- rpt2 (proteasome regulatory particle base subunit RPT2)
- rpn7 (proteasome regulatory particle lid subunit RPN7)
- rpn2 (proteasome regulatory subunit Rpn2)
- pre1 (proteasome core particle subunit beta 4)
- ipa1 (mRNA processing protein)
- npl4 (ubiquitin ligase complex subunit Npl4)
- cdc48 (AAA family ATPase CDC48)
- scl1 (proteasome core particle subunit alpha 1)
- rpt6 (proteasome regulatory subunit Rpt6)
- rpt4 (proteasome regulatory subunit Rpt4)
- rpn8 (proteasome regulatory subunit Rpn8)
- pre9 (proteasome core particle subunit alpha 3)
- hrd1 (synviolin family ubiquitin-protein ligase Hrd1)
- cul3 (cullin 3)
- SPOM_SPAC12B10.01C (ubiquitin-protein ligase E3)
- rpt3 (proteasome regulatory subunit Rpt3)
- pre3 (proteasome core particle subunit beta 1 Pre3)
- dbl5 (ubiquitin-protein ligase E3 Dbl5)
- ubc15 (ubiquitin-conjugating enzyme Ubc15)
- pre8 (proteasome core particle subunit alpha 2 Pre8)
- gid7 (WD repeat-containing protein)
- pre4 (proteasome core particle subunit beta 7)
- pre10 (proteasome core particle subunit alpha 7 Pre10)
- gid8 (ubiquitin ligase complex subunit protein)
- gid1 (GID complex subunit, Ran GTPase binding protein Gid1)
- rpt5 (proteasome regulatory subunit Rpt5)
- cul4 (CLRC complex subunit, cullin 4)
- ckn1 (DNA repair ERCC8 family protein ckn1)
- pup1 (proteasome core particle subunit beta 2)
- doa10 (ubiquitin ligase Doa10)
- gid5 (protein Gid5)
- pre5 (proteasome core particle subunit alpha 6 Pre5)
- rfp2 (SUMO-targeted ubiquitin-protein ligase subunit Rfp2)
- pts1 (proteasome core particle subunit beta 5)

Genes annotated directly: involved in, ISO (7):
- bop1 (ubiquitin-protein ligase E3)
- nnk1 (serine/threonine protein kinase Nnk1)
- rpn501 (19S proteasome regulatory subunit Rpn501)
- rpn502 (19S proteasome regulatory subunit Rpn502)
- ubc8 (ubiquitin conjugating enzyme Ubc8)
- ubp14 (ubiquitin hydrolase Ubp14)
- dsc5 (UBA/UAS domain-containing protein)

Genes annotated directly: involved in, IC (7):
pam1, rpn10, rpn1301, rpn1302, rpn3, rpn6, rpn9

Genes annotated directly: involved in, IEA; IBA (5):
- gid9 (ubiquitin ligase complex subunit)
- gid2 (ubiquitin-protein ligase E3)
- rhp23 (UV excision repair protein rhp23)
- pup3 (proteasome core particle subunit beta 3 Pup3)
- pup2 (proteasome core particle subunit alpha 5 Pup2)

Further genes annotated to more specific terms (54):
- apc10 (anaphase-promoting complex substrate recognition subunit Apc10)
- apc11 (anaphase-promoting complex ubiquitin -protein ligase E3 subunit Apc11)
- apc13 (anaphase-promoting complex TPR lobe accessory factor Apc13)
- apc14 (anaphase-promoting complex subunit Apc14)
- apc15 (anaphase-promoting complex platform subcomplex scaffold subunit Apc15)
- apc5 (anaphase-promoting complex platform subcomplex scaffold TPR subunit Apc5)
- ate1 (arginine-tRNA--protein transferase)
- bag102 (BAG family molecular chaperone regulator Bag102)
- cps3 (zinc finger protein Cps3)
- cul1 (cullin 1)
- cut20 (anaphase-promoting complex platform subcomplex scaffold WD repeat subunit Apc4/Cut20)
- cut23 (anaphase-promoting complex TPR lobe subcomplex subunit Apc8)
- cut4 (anaphase-promoting complex platform subcomplex scaffold subunit Apc1)
- cut8 (nuclear proteasome tethering factor Cut8)
- cut9 (anaphase-promoting complex TPR lobe subcomplex subunit Cut9/Apc6)
- fbh1 (DNA helicase I, ubiquitin ligase F-box adaptor Fbh1)
- fes1 (Hsp70 nucleotide exchange factor)
- fzr2 (meiotic fizzy-related APC coactivator Fzr2)
- fzr3 (meiotic fizzy-related APC coactivator Fzr3)
- hcn1 (anaphase-promoting complex TPR lobe accessory factor subunit Hcn1/Apc12)
- htr11 (serine protease)
- htr12 (serine protease)
- mfr1 (ubiquitin ligase Mfr1)
- nuc2 (anaphase-promoting complex TPR lobe subcomplex subunit Apc3)
- pib1 (ubiquitin-protein ligase E/phosphatidylinositol(3)-phosphate binding protein)
- pof1 (F-box/WD repeat-containing protein Pof1)
- pof10 (F-box/WD repeat protein Pof10)
- pof11 (F-box/WD repeat protein Pof11)
- pof2 (F-box protein Pof2)
- pof3 (F-box protein Pof3)
- pof5 (F-box protein Pof5)
- pof7 (F-box protein Pof7)
- pof9 (F-box protein Pof9)
- pop1 (cullin 1 adaptor protein Pop1)
- pop2 (F-box/WD repeat protein Pop2)
- rbx1 (SCF ubiquitin ligase complex subunit Rbx1)
- rhp7 (DNA repair protein)
- rkr1 (ubiquitin-protein ligase E3)
- rnf10 (ubiquitin-protein ligase E3)
- rqc1 (protein Rqc1)
- rqc2 (ribosome quality control complex subunit Rqc2)
- rqt4 (transcription coactivator Rqt4)
- skp1 (SCF ubiquitin ligase complex subunit Skp1)
- slp1 (ubiquitin ligase Slp1)
- SPOM_SPCC1739.01 (zf-CCCH type zinc finger protein)
- srw1 (substrate-specific mitotic G1 APC coactivator Srw1/Ste9)
- ubc11 (ubiquitin-conjugating enzyme E2-C Ubc11)
- ubc4 (ubiquitin-conjugating enzyme Ubc4)
- ubc6 (ubiquitin conjugating enzyme Ubc6)
- ubc7 (ubiquitin-conjugating enzyme Ubc7)
- ubp3 (ubiquitin hydrolase Ubp3)
- ubr11 (ubiquitin-protein ligase E3 Ubr11)
- uch2 (ubiquitin hydrolase Uch2)
- ufd1 (Hrd1 ubiquitin ligase complex subunit Ufd1)
